# regulation of cell projection organization

Organism: Xenopus tropicalis
Source: Gene Ontology annotations
Aspect: biological process
Evidence codes: IBA biological aspect of ancestor

Any process that modulates the frequency, rate or extent of a process involved in the formation, arrangement of constituent parts, or disassembly of cell projections.

Genes annotated directly (3):
- arap1 (ArfGAP with RhoGAP domain, ankyrin repeat and PH domain 1): involved in, IBA
- cimap3 (ciliary microtubule associated protein 3): involved in, IBA
- ermn (ermin): involved in, IBA

Further genes annotated to more specific terms (99):
nrp1, ndel1, ddr1, rapgef1, dock11, mcidas, kndc1, XB5822256, ddr2l, zfyve27, myo10, rufy3, eps8, ntrk1, ryk, plxnb3, ndnf, cdc42ep5, abl2, sema4d, fmr1, ntrk3, mien1, ppp1r35, cdc42ep4,
twf1, tapt1, arhgap35, efhc2, kif26a, gsk3a, LOC733735, palm, odf2, pak2, ss18l1, cdc42ep2, eps8l1, camk2g, cntrob, ntrk2, dcdc2, vil1, rabl3, entr1, stk24, nedd4l, pak1, rac2, plxnc1,
chodl, twf2, sipa1l1, hecw1, arhgap32, sez6, kctd12, myo3a, lrrc4c, plxnd1, cdc42ep3, eps8l2, lzts1, cep97, acap3, stk26, dbn1, srcin1, pak3, arhgap33, cdc42ep1, arhgap44, znf365, fat3, LOC101734770,
ulk2, plxnb2, myo3b, akirin1, lzts3, podxl, gsk3b, arhgap24, def8, plxnb1, bcl11a, tanc2, pacsin1, eps8l3, tbr1, ddr2, abitram, ulk1, ift88, dbnl, tiam1, odf2l, camk1d, sh3yl1

Identifier: GO:0031344
Synonyms: regulation of cell projection organisation
Parent terms: is a regulation of cellular component organization
Regulates: regulates cell projection organization
Child terms with annotated genes: negative regulation of cell projection organization (6); positive regulation of cell projection organization (52); regulation of cell projection assembly (40); regulation of plasma membrane bounded cell projection organization (99)
